Organism: Caenorhabditis elegans
Source: Gene Ontology annotations
Aspect: biological process
Evidence codes: IBA biological aspect of ancestor; IDA direct assay

Genes annotated directly (2):
- helq-1 (Helicase POLQ-like): involved in, IDA PMID:34880204; IBA
- rad-54.L (DNA repair and recombination protein RAD54-like): involved in, IBA

Further genes annotated to more specific terms (3):
brc-2, rad-51, rfs-1

GO term: double-strand break repair via synthesis-dependent strand annealing
SDSA is a major mechanism of double-strand break repair in mitosis which allows for the error-free repair of a double-strand break without the exchange of adjacent sequences. The broken DNA searches for and base pairs with a homologous region in an intact chromosome. DNA synthesis initiates from the 3' end of the invading DNA strand, using the intact chromosome as the template. Newly synthesized DNA is then displaced from the template and anneal with its complement on the other side of the double-strand break.
Identifier: GO:0045003
Parent terms: is a double-strand break repair via homologous recombination
Child terms with annotated genes: DNA recombinase assembly (3)
